OXLD1
Homo sapiens, miEAA, NPInter mature

microRNAs (5):
- hsa-miR-296-3p
- hsa-miR-216a-3p
- hsa-miR-874-3p
- hsa-miR-136-3p
- hsa-miR-7-2-3p
